# comma-shaped body morphogenesis

Organism: Gallus gallus
Source: Gene Ontology annotations
Aspect: biological process
Evidence codes: IEA electronic annotation; ISS sequence or structural similarity

The process in which the comma-shaped body is generated and organized. The comma-shaped body is the precursor structure to the S-shaped body that contributes to the morphogenesis of the nephron.

Genes annotated directly (2):
- HES1 (hes family bHLH transcription factor 1): involved in, IEA
- LHX1 (LIM homeobox 1): involved in, IEA; ISS

Identifier: GO:0072049
Parent terms: is a anatomical structure morphogenesis; part of nephron morphogenesis
